Panel: Movement Disorders Superpanel (part 1 of 3)
Species: Homo sapiens
Database: PanelApp Australia gene panels (green: diagnostic grade; amber: borderline; red: low evidence)
Parent terms: is a Neurology and neurodevelopmental disorders

Genes on the panel (643):
- AAAS: green, (biallelic; Achalasia-addisonianism-alacrimia syndrome MIM#231550)
- AARS2: green, (biallelic; Mitochondrial disease, MONDO:0044970; ovarioleukodystrophy, MONDO:0020506) PMID:39853526 PMID:38507676
- ABAT: amber, (biallelic; GABA-transaminase deficiency, MIM# 613163; intellectual disability) PMID:30617166
- ABCA2: green, (biallelic; intellectual developmental disorder with poor growth and with or without seizures or ataxia, MONDO:0032930) PMID:38228874
- ABCB7: green, (x-linked; Anaemia, sideroblastic, with ataxia, MIM# 301310) PMID:10196363 PMID:10196363
- ABCD1: green, (x-linked; Adrenoleukodystrophy MIM# 300100, XLR)
- ABHD12: green, (biallelic; Polyneuropathy, hearing loss, ataxia, retinitis pigmentosa, and cataract MIM#612674)
- ACBD5: green, (biallelic; Leukodystrophy; syndromic cleft palate) PMID:27799409 PMID:23105016
- ACBD6 (acyl-CoA binding domain containing 6): green, (biallelic; Neurodevelopmental disorder with progressive movement abnormalities, MIM# 620785) PMID:37951597
- ACO2: green, (biallelic; Infantile cerebellar-retinal degeneration, MIM#614559)
- ACOX1: amber, (monoallelic; Mitchell syndrome, MONDO:0030073) PMID:38923841 PMID:37846133
- ACTB: green, (monoallelic; Baraitser-Winter syndrome 1, 243310; Dystonia, juvenile-onset, 607371) PMID:29788902 PMID:28487785
- ADAR: green, (biallelic; dystonia; Aicardi-Goutieres syndrome 6, 615010); (biallelic; Aicardi-Goutieres syndrome 6; neuroinflammatory disorder with cerebral calcification)
- ADCY5: green, (both monoallelic and biallelic; Dyskinesia, familial, with facial myokymia, MIM# 606703; MONDO:0011707) PMID:22782511 PMID:24700542
- ADGRG1: green, (biallelic; Polymicrogyria, Frontoparietal, 606854; Polymicrogyria, perisylvian type, 615752)
- ADPRS: green, (biallelic; Neurodegeneration, childhood-onset, stress-induced with variable ataxia and seizures, 618170) PMID:30100084 PMID:30401461
- AFG2B: green, (biallelic; Neurodevelopmental disorder with hearing loss and spasticity, MIM# 619616) PMID:34626583
- AFG3L2 (AFG3 like matrix AAA peptidase subunit 2): green, (both monoallelic and biallelic; Spastic ataxia 5, autosomal recessive MIM#614487; Spinocerebellar ataxia 28 MIM#610246) PMID:20725928 | amber, (monoallelic; Spinocerebellar ataxia 28, MIM# 610246; optic atrophy) PMID:30252181 PMID:36110148; (both monoallelic and biallelic; Spastic ataxia 5, autosomal recessive MIM#614487; Early-onset dystonia) PMID:22964162 PMID:16541453
- AGTPBP1: green, (biallelic; Neurodegeneration, childhood-onset, with cerebellar atrophy, MONDO:0032650)
- AHI1: green, (biallelic; Joubert syndrome 3) PMID:25616960
- AIFM1 (apoptosis inducing factor mitochondria associated 1): green, (x-linked; Charcot-Marie-Tooth disease X-linked recessive 4, MONDO:0010689; X-linked hereditary sensory and autonomic neuropathy with hearing loss, MONDO:0010378) PMID:39601015 PMID:37603145
- ALDH5A1 (aldehyde dehydrogenase 5 family member A1): green, (biallelic; Succinic semialdehyde dehydrogenase deficiency, MIM# 271980) PMID:17438226 PMID:38499966; (biallelic; Succinic semialdehyde dehydrogenase deficiency, MIM# 271980) PMID:14635103
- ALG6: green, (biallelic; ALG6-congenital disorder of glycosylation 1C, MONDO:0011291) PMID:27287710
- ALK: amber, (monoallelic; Spastic-dystonic diplegia)
- ALPL: red, (both monoallelic and biallelic (but biallelic mutations cause a more severe disease form); Hypophosphatasia, adult, MIM# 146300; Osteomalacia)
- AMPD2: red, (biallelic; Pontocerebellar hypoplasia, type 9, 615809)
- ANG: red, (unknown; Parkinson disease MONDO:0005180) PMID:33875291 PMID:25386690
- ANK3: green, (biallelic; Neurodevelopmental disorder, MONDO:0700092) PMID:40879451 PMID:36777705
- ANO10: green, (biallelic; Spinocerebellar ataxia, autosomal recessive 10 MIM#613728)
- ANO3: green, (monoallelic; Dystonia 24, 615034; familial form of cranio-cervical dystonia) PMID:33388357
- AOPEP: green, (biallelic; Dystonia 31, MIM#	619565) PMID:34596301; (biallelic; Dystonia 31, MIM# 619565; Childhood/Adolescence onset generalised dystonia)
- AP1S2: green, (x-linked; Pettigrew syndrome, MIM# 304340)
- APP: amber, (monoallelic; Alzheimer disease 1, familial, MIM# 104300)
- APTX: green, (biallelic; Ataxia-oculomotor apraxia type 1; Dystonia) PMID:15876520; (biallelic; Ataxia, early-onset, with oculomotor apraxia and hypoalbuminaemia MIM#208920) PMID:30986824 PMID:26256098
- ARFGEF3: amber, (monoallelic; Dystonia, MONDO:0044807, ARFGEF3-related)
- ARL13B: green, (biallelic; Joubert syndrome 8, MIM#	612291)
- ARL6: red, (biallelic; Bardet-Biedl syndrome 3, 600151)
- ARMC9: green, (biallelic; Joubert syndrome 30, MIM#617622)
- ARSA: green, (biallelic; Metachromatic leukodystrophy, MIM#250100); (biallelic; Metachromatic Leukodystrophy, 250100; Metachromatic leukodystrophy (#250100))
- ARV1: green, (biallelic; developmental and epileptic encephalopathy, 38, MONDO:0014868) PMID:37749428 PMID:32165008
- ARX: green, (x-linked; Partington syndrome, MIM# 309510; Dystonia) PMID:11889467 PMID:15200506
- ASL: amber, (biallelic; argininosuccinic aciduria, MONDO:0008815) PMID:38044746
- ATAD1: green, (biallelic; Hyperekplexia 4, MIM#618011) PMID:28180185 PMID:29390050
- ATCAY: green, (biallelic; Ataxia, cerebellar, Cayman type, MIM# 601238; MONDO:0011025) PMID:14556008 PMID:29449188
- ATG12 (autophagy related 12): amber, (biallelic; Neurodevelopmental disorder with seizures and cerebellar hypoplasia, MIM#621710) PMID:41895291
- ATG5: amber, (biallelic; ?Spinocerebellar ataxia, autosomal recessive 25) PMID:16625204 PMID:26812546
- ATG7: green, (biallelic; Spinocerebellar ataxia, SCAR31, MIM#619422) PMID:34161705
- ATG9A: red, (monoallelic; Young-onset Parkinson disease, MONDO:0017279) PMID:42327715
- ATL2: red, (monoallelic; Cerebellar ataxia, MONDO:0000437, ATL2-related)
- ATM: green, (biallelic; Ataxia telangiectasia; Dystonia); (biallelic; Ataxia-telangiectasia MIM#208900)
- ATP13A2: green, (biallelic; parkinsonism due to ATP13A2 deficiency MONDO:0017809) PMID:25900096 PMID:20301402; (biallelic; Kufor-Rakeb syndrome MIM#606693) PMID:21362476 PMID:21696388; (biallelic; Kufor-Rakeb syndrome MIM#606693) PMID:21094623 PMID:20853184
- ATP1A2 (ATPase Na+/K+ transporting subunit alpha 2): green, (monoallelic; Alternating hemiplegia of childhood 1, MIM# 104290) PMID:15174025 PMID:15286158; (unknown) | red, (monoallelic; Alternating hemiplegia of childhood 1, 104290; Familial hemiplegic migraine 2, 602481)
- ATP1A3: green, (monoallelic; ATP1A3-associated neurological disorder, MONDO:0700002); (monoallelic; ATP1A3-associated neurological disorder MONDO:0700002) PMID:20301294 PMID:17282997; (monoallelic; ATP1A3-associated neurological disorder, MONDO:0700002) PMID:15260953 PMID:17282997
- ATP2B2: green, (monoallelic; Neurodevelopmental Disorder, MONDO:0700092, ATP2B2-related)
- ATP2B3: green, (x-linked; Spinocerebellar ataxia, X-linked 1) PMID:37821930 PMID:36207321
- ATP5F1A: green, (monoallelic; Mitochondrial complex V (ATP synthase) deficiency, nuclear type 4A (MIM#620358), AD) PMID:34483339 PMID:34954817
- ATP5F1B (ATP synthase F1 subunit beta): amber, (monoallelic; Dystonia 38, susceptibility to, MIM# 621502) PMID:36860166 PMID:40276935
- ATP5MC3 (ATP synthase membrane subunit c locus 3): green, (monoallelic; Dystonia, early-onset, and/or spastic paraplegia, MIM#	619681) PMID:34636445 PMID:34954817
- ATP6AP2: green, (x-linked; Parkinsonism with spasticity, X-linked, MIM#	300911) PMID:30985297 PMID:23595882
- ATP6V0A1: green, (both monoallelic and biallelic; Developmental and epileptic encephalopathy 104 MIM#619970; Neurodevelopmental disorder with epilepsy and brain atrophy MIM#619971)
- ATP7B: green, (biallelic; Wilson disease 277900; Wilson disease, 277900); (biallelic; Wilson disease, MIM# 277900); (biallelic; Wilson disease, MIM# 277900; Dystonia) PMID:32662046; (biallelic; Wilson disease MIM#277900) PMID:17435591 | amber, (biallelic; Wilson disease, MIM# 277900) PMID:32662046
- ATP8A2: green, (biallelic; Cerebellar ataxia, mental retardation, and dysequilibrium syndrome 4, MIM#615268) PMID:22892528 PMID:31612321
- ATXN10: red, (monoallelic; Spinocerebellar Ataxia 10; Parkinsonism)
- AUH: green, (biallelic; 3-Methylglutaconic aciduria type 1; Dystonia)
- B4GALNT1 (beta-1,4-N-acetyl-galactosaminyltransferase 1): green, (biallelic; hereditary spastic paraplegia 26, MONDO:0012213) PMID:40171946 PMID:39145292
- BBS1: green, (biallelic; Bardet-Biedl syndrome 1, 209900) PMID:15637713
- BBS10: red, (biallelic; Bardet-Biedl syndrome 10, 615987)
- BBS12: red, (biallelic; Bardet-Biedl syndrome 12, 615989)
- BBS2: red, (biallelic; Bardet-Biedl syndrome 2, 615981) PMID:15637713
- BBS4: red, (biallelic; Bardet-Biedl syndrome 4, 615982)
- BBS5: red, (biallelic; Bardet-Biedl syndrome 5, 615983) PMID:15637713
- BBS7: red, (biallelic; Bardet-Biedl syndrome 7, 615984)
- BBS9 (Bardet-Biedl syndrome 9): red, (biallelic; Bardet-Biedl syndrome 9, 615986)
- BCAP31: green, (x-linked; Deafness, dystonia and cerebellar hypomyelination, MIM#300475) PMID:24011989 PMID:28332767
- BCKDHB: green, (biallelic; Episodic ataxia during metabolic crises; paroxysmal nonkinesigenic dyskinesia)
- BRAT1: green, (biallelic; Neurodevelopmental disorder with cerebellar atrophy and with or without seizures, MIM#618056) PMID:26483087 PMID:26494257
- BRD9: red, (biallelic; Early onset Parkinson Disease MONDO:0017279) PMID:40959972
- C19orf12: green, (monoallelic; neurodegeneration with brain iron accumulation 4 MONDO:0013674) PMID:21981780 PMID:23278385; (biallelic; neurodegeneration with brain iron accumulation 4, MONDO:0013674) PMID:39755877; (both monoallelic and biallelic; neurodegeneration with brain iron accumulation 4 MONDO:0013674) PMID:21981780 PMID:22508347
- CA8: green, (biallelic; Cerebellar ataxia and mental retardation with or without quadrupedal locomotion 3; Cerebellar ataxia and mental retardation with or without quadrupedal locomoti) PMID:21937992 PMID:19461874
- CACNA1A: green, (monoallelic; Episodic ataxia, type 2 MIM#108500); (unknown); (monoallelic; Episodic ataxia, type 2 MIM#108500; Spinocerebellar ataxia 6 MIM#183086) PMID:25468264 PMID:23441182
- CACNA1B: red, (monoallelic; Myoclonus-dystonia syndrome MONDO:0000903) PMID:25296916 PMID:26157024
- CACNA1C: green, (monoallelic; Neurodevelopmental disorder, MONDO:0700092) PMID:34163037 PMID:31291898
- CACNA1G: green, (monoallelic; Spinocerebellar ataxia 42, early-onset, severe, with neurodevelopmental deficits, MIM#	618087) PMID:29878067; (monoallelic; Spinocerebellar ataxia 42, early-onset, severe, with neurodevelopmental deficits MIM#618087)
- CACNA1S: green, (monoallelic; Hypokalemic periodic paralysis, type 1, MIM# 170400) PMID:11591859 | red, (monoallelic; Hypokalemic periodic paralysis, type 1, MIM# 170400) PMID:11591859
- CACNA2D2: green, (biallelic; Cerebellar atrophy with seizures and variable developmental delay MIM#618501) PMID:23339110 PMID:24358150
- CACNB4: amber, (monoallelic; Episodic ataxia, type 5, MIM#613855) PMID:10762541 PMID:9628818 | red, (monoallelic; Episodic ataxia type 5, 613855) PMID:10762541 PMID:27003325
- CAD: green, (biallelic; Epileptic encephalopathy, early infantile, 50; OMIM # 616457)
- CAMK4: green, (monoallelic; Neurodevelopmental disorder, MONDO:0700092, CAMK4-related) PMID:30262571 PMID:33098801
- CAMTA1: green, (monoallelic; Cerebellarataxia, nonprogressive, with mental retardation, 614756; Cerebellar ataxia with mental retardation, 614756) PMID:32157189 PMID:22693284
- CAPN1: green, (biallelic; Spastic paraplegia 76, autosomal recessive, 616907; MONDO:0014827) PMID:41357347 PMID:40844737
- CAPRIN1: green, (monoallelic; Childhood Dementia; Myoclonus-Ataxia) PMID:39878554
- CASK: green, (x-linked; FG syndrome 4, 300422; Intellectual developmental disorder and microcephaly with pontine and cerebellar hypoplasia MIM#300749)
- CASR: green, (both monoallelic and biallelic; Hypocalciuric hypercalcemia, type I, MIM#	145980; Hypocalciuric Hypercalcemic) PMID:34913197
- CBY1: green, (biallelic; intellectual disability; cerebellar ataxia) PMID:33131181 PMID:25103236
- CC2D2A: green, (biallelic; Joubert syndrome 9, MIM#612285) PMID:18387594 PMID:18950740
- CCDC28B: red, (other; {Bardet-Biedl syndrome 1, modifier of}, 209900)
- CCDC88C: amber, (monoallelic; autosomal dominant spinocerebellar ataxia; ?Spinocerebellar ataxia 40, 616053) PMID:25062847 PMID:30398676
- CD99L2: green, (x-linked; Neurodevelopmental disorder, MONDO:0700092; CD99L2-related) PMID:41690933
- CEP104 (centrosomal protein 104): green, (biallelic; Joubert syndrome 25, MONDO:0014770; ciliopathy, MONDO:0005308) PMID:41965849 PMID:35359234
- CEP120: green, (biallelic; Joubert syndrome 31, MONDO:0033310) PMID:38050708 PMID:27208211
- CEP290: green, (biallelic; Joubert syndrome 5, MIM# 610188) PMID:18327255 PMID:20690115
- CEP41: green, (biallelic; Joubert syndrome 15, MIM# 614464) PMID:22246503
- CHCHD10: red, (monoallelic; autosomal dominant mitochondrial myopathy with exercise intolerance MONDO:0014532) PMID:24934289
- CHCHD2: green, (monoallelic; Parkinson disease 22, autosomal dominant MIM#616710) PMID:32068847 PMID:25662902
- CHD8: amber, (monoallelic; Neurodevelopmental disorder, CHD8-related, MIM#615032; Dystonia) PMID:34415117
- CHMP1A: red, (biallelic; Pontocerebellar hypoplasia, type 8, 614961)
- CHMP2B: red, (monoallelic; familial frontotemporal lobar degeneration (ALS17); Frontotemporal dementia and/or amyotrophic lateral sclerosis 1) PMID:20301378
- CHP1: amber, (biallelic; Spastic ataxia 9, autosomal recessive, OMIM #618438) PMID:29379881 PMID:32787936
- CIZ1: amber, (monoallelic; Dystonia 23, 614860) PMID:27163549 PMID:29154038
- CLCN1: green, (both monoallelic and biallelic; Myotonia congenita, dominant, MIM#	160800; Myotonia congenita, recessive, MIM#	255700)
- CLCN2: green, (biallelic; Leukoencephalopathy with ataxia, MIM# 615651) PMID:29403011 PMID:29403012
- CLDN5: green, (monoallelic; Syndromic disorder, MONDO:0002254, CLDN5-related; familial migraine) PMID:35714222 PMID:36825455
- CLN3: green, (biallelic; Ceroid lipofuscinosis, neuronal, 3 MIM#204200) PMID:19489875 PMID:11342698; (biallelic; Ceroid lipofuscinosis, neuronal, 3	204200) PMID:19353721
- CLN5: green, (biallelic; Ceroid lipofuscinosis neuronal 5, MIM# 256731)
- CLN6: green, (biallelic; Ceroid lipofuscinosis, neuronal, 6, MIM# 601780; Ceroid lipofuscinosis, neuronal, Kufs type, adult onset, MIM# 204300) PMID:11791207 PMID:11727201
- CLN8: green, (biallelic; neuronal ceroid lipofuscinosis 8, MONDO:0010830) PMID:36011304 PMID:31982899
- CLP1 (cleavage factor polyribonucleotide kinase subunit 1): amber, (biallelic; pontocerebellar hypoplasia type 10, MONDO:0014349) PMID:38622473 PMID:34584079
- CLPP: green, (biallelic; Perrault syndrome 3, MIM# 614129) PMID:25254289
- COA7: green, (biallelic; Spinocerebellar ataxia, autosomal recessive, with axonal neuropathy 3 MIM#618387); (biallelic; spinocerebellar ataxia, autosomal recessive, with axonal neuropathy 3, MONDO:0020770) PMID:37750949 PMID:37264311
- COASY (Coenzyme A synthase): green, (biallelic; neurodegeneration with brain iron accumulation 6, MONDO:0014290) PMID:38750253 PMID:36877387; (biallelic; neurodegeneration with brain iron accumulation 6, MONDO:0014290; Neurodegeneration with brain iron accumulation 6 615643) PMID:23447832 PMID:24360804 | amber, (biallelic; Neurodegeneration with brain iron accumulation 6, MIM# 615643) PMID:28489334 PMID:24360804
- COL6A3: amber, (biallelic; Dystonia 27, MIM#616411) PMID:26004199 PMID:32037012
- COQ2: amber, (biallelic; multiple system atrophy, MONDO:0007803) PMID:39152783 PMID:30242188
- COQ4: green, (biallelic; Coenzyme Q10 deficiency, primary, 7, MIM# 616276; Childhood-onset ataxia) PMID:30225196 PMID:33704555
- COQ5: green, (biallelic; Coenzyme Q10 deficiency, primary, 9 MIM#619028) PMID:29044765 PMID:37599337
- COQ8A (coenzyme Q8A): green, (biallelic; Coenzyme Q10 deficiency, primary, 4, MIM#	612016) PMID:32337771; (biallelic; Coenzyme Q10 deficiency, primary, 4 MIM#612016) PMID:32337771
- COX20: green, (biallelic; Mitochondrial complex IV deficiency, 220110; Mitochondrial complex IV deficiency)
- CP: green, (biallelic; Aceruloplasminaemia, MIM#604290); (biallelic; Aceruloplasminemia, 604290; Cerebellar ataxia, 604290) PMID:20301666
- CPLANE1: green, (biallelic; Joubert syndrome 17, MIM#	614615)
- CSF1R: green, (monoallelic; leukoencephalopathy, diffuse hereditary, with spheroids 1 MONDO:0800027) PMID:25935893 PMID:22934315; (monoallelic; Leukoencephalopathy, diffuse hereditary, with spheroids MIM#221820; ataxia) PMID:24198292 PMID:25563800
- CSNK2B: green, (monoallelic; Poirier-Bienvenu neurodevelopmental syndrome , MIM#618732)
- CSTB: green, (biallelic; Epilepsy, progressive myoclonic 1A (Unverricht and Lundborg), MIM#254800) PMID:9012407 PMID:9054946
- CTBP1: green, (monoallelic; Hypotonia, ataxia, developmental delay, and tooth enamel defect syndrome, MIM#617915) PMID:27094857 PMID:28955726
- CTNNB1: green, (monoallelic; CTNNB1-related neurodevelopmental disorder and/or vitreoretinopathy, MONDO:0100571) PMID:39935833 PMID:35880249
- CWF19L1 (CWF19 like cell cycle control factor 1): green, (biallelic; Spinocerebellar ataxia, autosomal recessive 17, 616127; Autosomal recessive spinocerebellar ataxia type 17, 616127)
- CYP27A1: green, (biallelic; Cerebrotendinous xanthomatosis, 213700); (biallelic; Cerebrotendinous xanthomatosis, MIM#	213700; Cerebrotendinous xanthomatosis,  infantile-onset diarrhoea, juvenile-onset cataract, young adult-onset tendon xanth); (biallelic; Cerebrotendinous xanthomatosis, MIM# 213700; Cholestanol storage disease) PMID:19373932 PMID:21531161
- CYP2U1: red, (biallelic; Spastic paraplegia 56, autosomal recessive, 615030)
- CYP7B1: green, (biallelic; hereditary spastic paraplegia 5A, MONDO:0010047) PMID:40782215 PMID:29126212
- DAB1: red, (biallelic; Neurodevelopmental disorder, MONDO:0700092, DAB1-related)
- DAGLA: green, (monoallelic; Neuroocular syndrome 2, paroxysmal type, MIM# 168885) PMID:35737950
- DAGLB: green, (biallelic; Parkinson disease, MONDO:0005180, DALGB-related) PMID:35715418 PMID:40244389
- DARS2: green, (biallelic; Leukoencephalopathy with brain stem and spinal cord involvement and lactate elevation; Leukoencephalopathy with brain stem and spinal cord involvement and lacta)
- DCAF17: green, (biallelic; Woodhouse-Sakati syndrome MONDO:0009419; Dystonia) PMID:18175354 PMID:36185913 | red, (unknown)
- DCTN1: green, (monoallelic; Perry syndrome, MONDO:0008201) | red, (monoallelic; Perry syndrome MIM#168605) PMID:24343258
- DDC: green, (biallelic; Aromatic L-amino acid decarboxylase deficiency, 608643; Dystonia) PMID:20505134; (biallelic; Aromatic L-amino acid decarboxylase deficiency, MIM# 608643; Infantile-onset parkinsonism & dystonia) PMID:33983693 PMID:36928758
- DDHD2: green, (biallelic; Autosomal recessive paraplegia 54 (#615033). Complex form of disease ataxia reported amongst the phenotypic features in Citterio et al. (2014), Journal of Neuro)
- DDX41: green, (biallelic; Inherited retinal dystrophy, MONDO:0019118, DDX41-related) PMID:41646732
- DHDDS: green, (monoallelic; Developmental delay and seizures with or without movement abnormalities, OMIM:617836) PMID:29100083 PMID:33798445 | amber, (monoallelic; Developmental delay and seizures with or without movement abnormalities, MIM# 617836; Myoclonic Epilepsy) PMID:29100083
- DLAT: green, (biallelic; Pyruvate dehydrogenase E2 deficiency, MIM# 245348; Episodic dystonia (Exercise induced or without clear trigger)) PMID:20022530 PMID:29093066; (biallelic; Pyruvate dehydrogenase E2 deficiency 245348; Dystonia) PMID:39007626 PMID:20022530
- DNAJC12: green, (biallelic; Hyperphenylalaninemia, mild, non-BH4-deficient, MIM#617384); (biallelic; Hyperphenylalaninemia, mild, non-BH4-deficient, 617384)
- DNAJC13: red, (monoallelic) PMID:30788857 PMID:24218364
- DNAJC19: green, (biallelic; 3-methylglutaconic aciduria, type V 610198; dilated cardiomyopathy with ataxia (DCMA) syndrome)
- DNAJC3: green, (biallelic; juvenile-onset diabetes mellitus-central and peripheral neurodegeneration syndrome, MONDO:0014523) PMID:34654017 PMID:34630333
- DNAJC5: green, (monoallelic; Ceroid lipofuscinosis, neuronal, 4 (Kufs type), MONDO:0008083); (monoallelic; Ceroid lipofuscinosis, neuronal, 4 (Kufs type), MONDO:0008083) PMID:22978711 PMID:21820099
- DNAJC6: green, (biallelic; Parkinson disease 19a, juvenile-onset - MIM#615528; Parkinson disease 19b, early-onset - MIM#615528)
- DNM1L: green, (monoallelic; encephalopathy due to mitochondrial and peroxisomal fission defect, MONDO:0054865) PMID:41244260 PMID:38481935
- DNMT1: green, (monoallelic; Hereditary sensory neuropathy-deafness-dementia syndrome, MONDO:0013584)
- DOCK3: green, (biallelic; Neurodevelopmental disorder with impaired intellectual development, hypotonia, and ataxia, MIM#618292)
- DRD1: green, (biallelic; Neurodevelopmental disorder, MONDO:0700092, DRD1-related) PMID:41966088 PMID:37048120
- DRD2: green, (monoallelic; Combined dystonia, MONDO:0020065, DRD2-related; dystonia) PMID:33200438
- DYRK1A: green, (monoallelic; DYRK1A-related intellectual disability syndrome, MONDO:0013578) PMID:40206408 PMID:25944381
- EARS2: red, (biallelic; Combined oxidative phosphorylation deficiency 12 MIM#614924) PMID:22492562
- EBF3 (EBF transcription factor 3): green, (monoallelic; Hypotonia, ataxia and delayed development syndrome, 617330)
- ECHS1: green, (biallelic; Mitochondrial short-chain enoyl-CoA hydratase 1 deficiency, MIM# 616277; paroxysmal dyskinesia (isolated or with other features of a mitochondrial disease)) PMID:27090768 PMID:28039521; (biallelic; Mitochondrial short-chain enoyl-CoA hydratase 1 deficiency, MIM#	616277) PMID:32677093 PMID:32858208
- EEF2: red, (monoallelic; ?Spinocerebellar ataxia 26) PMID:15732118 PMID:23001565
- EEFSEC: green, (biallelic; Neurodevelopmental disorder with progressive spasticity and brain abnormalities, MIM#621102) PMID:39753114
- EIF2AK2: green, (monoallelic; Leukoencephalopathy, developmental delay, and episodic neurologic regression syndrome, MIM# 618877; Neurodevelopmental Syndrome); (monoallelic; Intellectual disability; white matter abnormalities) PMID:33236446 PMID:33866603; (monoallelic; leukoencephalopathy, developmental delay, and episodic neurologic regression syndrome, MONDO:0030035) PMID:37284702 PMID:32197074
- EIF2B1: green, (biallelic; Leukoencephalopathy with vanishing white matter MIM#603896)
- EIF2B2: green, (biallelic; Leukoencephalopathy with vanishing white matter MIM#603896)
- EIF2B3: green, (biallelic; Leukoencephalopathy with vanishing white matter MIM#603896)
- EIF2B4: green, (biallelic; Leukoencephalopathy with vanishing white matter MIM#603896)
- EIF2B5: green, (biallelic; Leukoencephalopathy with vanishing white matter MIM#603896)
- EIF4A2: green, (monoallelic; Neurodevelopmental disorder with hypotonia and speech delay, with or without seizures, MIM# 620455) PMID:37485550
- EIPR1: green, (biallelic; Neurodevelopmental disorder, MONDO:0700092) PMID:41058046
- ELFN1: green, (biallelic; Dursun-Ozgul neurodevelopmental syndrome, MIM# 621344)
- ELOVL1: red, (monoallelic; Ichthyotic keratoderma, spasticity, hypomyelination, and dysmorphic facies, 618527)
- ELOVL4: green, (monoallelic; Spinocerebellar ataxia 34 133190; Spinocerebellar ataxia 34, 133190)
- ELOVL5: green, (monoallelic; Spinocerebellar ataxia 38, MIM#615957) PMID:25065913
- EPG5: green, (biallelic; neurodevelopmental disorder with parkinsonism or other movement abnormalities MONDO:0980990) PMID:41159719 PMID:41053928; (biallelic; Neurodevelopmental disorder with parkinsonism or other movement abnormalities, MIM# 621506) PMID:41053928 PMID:36410285
- EPM2A: green, (biallelic; Progressive myoclonic epilepsy 2A, Lafora, 254780; Epilepsy, progressive myoclonic 2A (Lafora) 254780) | amber, (biallelic; Epilepsy, progressive myoclonic 2A (Lafora), MIM# 254780; Progressive Myoclonic Epilepsy) PMID:27574708 PMID:28818698
- ERCC4: green, (biallelic; Cerebellar ataxia; Xeroderma pigmentosum, group F, MIM#	278760) PMID:29403087 PMID:28431612
- ERCC6: green, (biallelic; Cockayne syndrome type 2, MONDO:0019570) PMID:38674442 PMID:37532514
- ESRRG: green, (monoallelic; Movement disorder, congenital nonprogressive, with ataxia and eye movement abnormalities, MIM# 621639) PMID:41265451
- EXOSC3: green, (biallelic; Pontocerebellar hypoplasia, type 1B, 614678)
- EXOSC5: green, (biallelic; Cerebellar ataxia, brain abnormalities, and cardiac conduction defects, MIM# 619576; Short stature) PMID:32504085 PMID:29302074
- FA2H: green, (biallelic; Dystonia; Spastic paraplegia 35, autosomal recessive 612319) PMID:19068277 PMID:20104589; (biallelic; Spastic paraplegia 35, autosomal recessive	MIM#612319) PMID:31135052
- FAM149B1: green, (biallelic; Joubert syndrome 36, MONDO:0032902) PMID:34828254 PMID:30905400
- FAT2: green, (monoallelic; Spinocerebellar ataxia 45, MIM#617769) PMID:29053796 PMID:33884300
- FBXL4: green, (biallelic; Mitochondrial DNA depletion syndrome 13 (encephalomyopathic type), MIM# 615471) PMID:28383868 | amber, (biallelic; Mitochondrial DNA depletion syndrome 13 (encephalomyopathic type) MIM#615471)
- FBXO28: green, (monoallelic; Developmental and epileptic encephalopathy 100, MIM# 619777) PMID:33280099
- FBXO31: green, (monoallelic; cerebral palsy, MONDO:0006497) PMID:41858232 PMID:33675180
- FBXO7: green, (biallelic; parkinsonian-pyramidal syndrome, MONDO:0009830) PMID:40740144 PMID:36233161; (biallelic; parkinsonian-pyramidal syndrome MONDO:0009830) PMID:20301402
- FDXR (ferredoxin reductase): green, (biallelic; Neurodevelopmental disorder with mitochondrial abnormalities, optic atrophy, and developmental regression, MIM# 620887) PMID:30250212 PMID:28965846
- FGF14: green, (monoallelic; Spinocerebellar ataxia 27 MIM#609307)
- FIG4: green, (biallelic; Charcot-Marie-Tooth disease type 4J, MONDO:0012640) PMID:41177402 PMID:40884084
- FITM2: green, (biallelic; Siddiqi syndrome MIM#618635; dystonia) PMID:28067622 PMID:30214770
- FLVCR1: green, (biallelic; Ataxia, posterior column, with retinitis pigmentosa MIM#609033)
- FOLR1: green, (biallelic; Neurodegeneration due to cerebral folate transport deficiency, 613068; Neurodegeneration due to cerebral folate transport deficiency)
- FOXG1: green, (monoallelic; Rett syndrome, congenital variant; Dystonia) PMID:27029630; (monoallelic; Rett syndrome, congenital variant, MIM#	613454; Developmental and Epileptic Encephalopathy)
- FRMD5: green, (monoallelic; Neurodevelopmental disorder with eye movement abnormalities and ataxia, MIM# 620094) PMID:36206744
- FRRS1L: green, (biallelic; Developmental and epileptic encephalopathy 37, MIM# 616981; Seizures)
- FTL: green, (monoallelic) PMID:23447832 PMID:20301320; (monoallelic; Neurodegeneration with brain iron accumulation 3, MIM# 606159) PMID:11438811 PMID:15099026
- FUCA1 (alpha-L-fucosidase 1): green, (biallelic; Fucosidosis, MIM#230000) PMID:31064022
- FUS: red, (monoallelic; tremor, hereditary essential, 4	MONDO:0013888) PMID:22863194 PMID:23834483
- FXN: green, (biallelic; Friedreich ataxia MIM#229300)
- GABRB2: green, (monoallelic; complex neurodevelopmental disorder, MONDO:0100038) PMID:33325057 PMID:29100083; (monoallelic; epileptic encephalopathy, infantile or early childhood, 2 MONDO:0020631) PMID:38996765
- GABRB3: green, (monoallelic; Developmental and epileptic encephalopathy 43 MIM#617113) PMID:37647766
- GALC: green, (biallelic; Krabbe disease, MONDO:0009499) PMID:36341094 PMID:35002157
- GALT: green, (biallelic; Galactosemia,	MIM#230400) PMID:30718057
- GAMT: green, (biallelic; Cerebral creatine deficiency syndrome 2 MIM#612736) PMID:19027335 PMID:33996490
- GAN: green, (biallelic; giant axonal neuropathy 1, MONDO:0009749) PMID:39602023 PMID:38011432
- GBA1: green, (biallelic; Gaucher disease type III, MONDO:0009267) PMID:28736718 PMID:28736718; (monoallelic; Parkinson's disease, MONDO:0005180, GBA-related) PMID:35639160; (biallelic; Gaucher disease, type III, MIM#	231000) PMID:27789132
- GBA2: green, (biallelic; Spastic paraplegia 46, autosomal recessive, MIM# 614409; MONDO:0013737) PMID:23332916 PMID:23332917
- GCDH: green, (biallelic; glutaryl-CoA dehydrogenase deficiency MONDO:0009281) PMID:32777384 PMID:21912879
- GCH1: green, (monoallelic; Dystonia, DOPA-responsive, with or without hyperphenylalaninemia, MIM# 128230) PMID:32170445 PMID:32278297; (both monoallelic and biallelic (but biallelic mutations cause a more severe disease form); Dopa-responsive dystonia; exercise-induced dystonia); (both monoallelic and biallelic (but biallelic mutations cause a more severe disease form); Dystonia, DOPA-responsive, with or without hyperphenylalaninemia, MIM# 128230) PMID:7874165 PMID:11113234
- GDAP2: green, (biallelic; Autosomal recessive spinocerebellar ataxia)
- GEMIN5: green, (biallelic; Neurodevelopmental disorder with cerebellar atrophy and motor dysfunction, OMIM # 619333) PMID:34569062 PMID:33963192
- GFAP: green, (monoallelic; Alexander disease, 203450; Autosomal Dominant Ataxia)
- GIGYF2: red, (monoallelic; {Parkinson disease 11} , OMIM # 607688) PMID:18358451 PMID:33239198
- GJC2: green, (biallelic; Leukodystrophy, hypomyelinating, 2, MIM#	608804) PMID:15192806 PMID:18094336; (biallelic; Hypomyelinating leukodystrophy 2, 608804; Leukodystrophy, hypomyelinating, 2)
- GLB1: green, (biallelic; GM1-gangliosidosis, type III , MIM#230650; Parkinsonism); (biallelic; GM1 gangliosidosis type 3 MONDO:0009262) PMID:24156116 PMID:35937492
- GLRA1: green, (both monoallelic and biallelic; Hyperekplexia 1, MIM# 149400) PMID:8298642 PMID:16832093
- GLRB: green, (biallelic; Hyperekplexia 2, MIM# 614619) PMID:21391991 PMID:11929858
- GLS: green, (biallelic; glutaminase deficiency, MONDO:0600001) PMID:38877099 PMID:38260514
- GM2A: green, (biallelic; GM2-gangliosidosis, AB variant, MIM#272750)
- GNAL: green, (monoallelic; Dystonia 25, MIM# 615073; MONDO:0014033) PMID:23222958 PMID:33175450
- GNAO1: green, (monoallelic; movement disorder, MONDO:0005395) PMID:38358016 PMID:35722775; (monoallelic; Epileptic encephalopathy, early infantile, 17; Neurodevelopmental disorder with involuntary movements) PMID:28747448 PMID:30682224; (monoallelic; Neurodevelopmental disorder with involuntary movements, 617493) PMID:28747448 PMID:30682224
- GNB1: green, (monoallelic; Mental retardation, autosomal dominant 42, MIM# 616973; Myoclonus dystonia) PMID:30194818 PMID:27108799
- GOSR2: green, (biallelic; Epilepsy, progressive myoclonic 6, 614018; Progressive myoclonic epilepsy 6, 614018)
- GPAA1 (glycosylphosphatidylinositol anchor attachment 1): green, (biallelic; Glycosylphosphatidylinositol biosynthesis defect 15, 617810)
- GPR88: red, (biallelic; chorea, childhood-onset, with psychomotor retardation MONDO:0014839) PMID:27123486
